Set: Mouse 148 L2 IT PAR
Species: Mus musculus
Database: Enrichr library Allen Brain Atlas 10x scRNA 2021
Set type: marker genes of a cell type
Resource: https://portal.brain-map.org/

Up-regulated or higher (88):
- Ccng2 (cyclin G2)
- Septin6 (septin 6)
- Polr2j (polymerase (RNA) II (DNA directed) polypeptide J)
- Fnbp1 (formin binding protein 1)
- Slc16a7 (solute carrier family 16 (monocarboxylic acid transporters), member 7)
- Cdv3 (carnitine deficiency-associated gene expressed in ventricle 3)
- Cux1 (cut-like homeobox 1)
- Rb1 (RB transcriptional corepressor 1)
- Git1 (GIT ArfGAP 1)
- Trps1 (transcriptional repressor GATA binding 1)
- Rps6kb1 (ribosomal protein S6 kinase B1)
- Rhobtb2 (Rho-related BTB domain containing 2)
- Hace1 (HECT domain and ankyrin repeat containing, E3 ubiquitin protein ligase 1)
- Akap5 (A kinase anchor protein 5)
- Golph3 (golgi phosphoprotein 3)
- Tpd52l1 (tumor protein D52-like 1)
- Sgms1 (sphingomyelin synthase 1)
- Stt3b (STT3, subunit of the oligosaccharyltransferase complex, homolog B (S. cerevisiae))
- Ndufaf8 (NADH:ubiquinone oxidoreductase complex assembly factor 8)
- Lhx2 (LIM homeobox protein 2)
- Tecpr1 (tectonin beta-propeller repeat containing 1)
- Bcl9 (B cell CLL/lymphoma 9)
- Ift88 (intraflagellar transport 88)
- Irak1bp1 (interleukin-1 receptor-associated kinase 1 binding protein 1)
- Zmym2 (zinc finger, MYM-type 2)
- Agrn (agrin)
- Bod1 (biorientation of chromosomes in cell division 1)
- Camkk1 (calcium/calmodulin-dependent protein kinase kinase 1, alpha)
- Rictor (RPTOR independent companion of MTOR, complex 2)
- Wnt7b (WNT family member 7B)
- ADSS
- Paqr9 (progestin and adipoQ receptor family member IX)
- Faah (fatty acid amide hydrolase)
- Rab5if (RAB5 interacting factor)
- Nek6 (NIMA (never in mitosis gene a)-related expressed kinase 6)
- Fndc4 (fibronectin type III domain containing 4)
- Ak3 (adenylate kinase 3)
- Wwp1 (WW domain containing E3 ubiquitin protein ligase 1)
- Ube2q2 (ubiquitin-conjugating enzyme E2Q family member 2)
- Lztfl1 (leucine zipper transcription factor-like 1)
- Arhgef2 (Rho/Rac guanine nucleotide exchange factor 2)
- Ltk (leukocyte tyrosine kinase)
- Rap1b (RAS related protein 1b)
- Tbc1d30 (TBC1 domain family, member 30)
- Ctnnbip1 (catenin beta interacting protein 1)
- Dcun1d4 (defective in cullin neddylation 1 domain containing 4)
- Megf11 (multiple EGF-like-domains 11)
- Efnb2 (ephrin B2)
- Zfhx2 (zinc finger homeobox 2)
- Jade1 (jade family PHD finger 1)
- Dtnbp1 (dystrobrevin binding protein 1)
- Ssx2ip (SSX family member 2 interacting protein)
- Ahctf1 (AT hook containing transcription factor 1)
- Dbp (D site albumin promoter binding protein)
- Trpc1 (transient receptor potential cation channel, subfamily C, member 1)
- Ipo7 (importin 7)
- Sox11 (SRY (sex determining region Y)-box 11)
- Tmed7 (transmembrane p24 trafficking protein 7)
- Gpr26 (G protein-coupled receptor 26)
- Brd9 (bromodomain containing 9)
- Wfs1 (wolframin ER transmembrane glycoprotein)
- Trak1 (trafficking protein, kinesin binding 1)
- Phip (pleckstrin homology domain interacting protein)
- Npy1r (neuropeptide Y receptor Y1)
- Dpy19l3 (dpy-19 like C-mannosyltransferase 3)
- Syt14 (synaptotagmin XIV)
- Jak2 (Janus kinase 2)
- Kifbp (kinesin family binding protein)
- Prxl2b (peroxiredoxin like 2B)
- Ccng1 (cyclin G1)
- Dcun1d1 (defective in cullin neddylation 1 domain containing 1)
- Tmem33 (transmembrane protein 33)
- Cav2 (caveolin 2)
- Cbln1os (cerebellin 1 precursor protein opposite strand)
- Bax (BCL2-associated X protein)
- Prkar2b (protein kinase, cAMP dependent regulatory, type II beta)
- Gpr88 (G-protein coupled receptor 88)
- Focad (focadhesin)
- Usp27x (ubiquitin specific peptidase 27, X chromosome)
- Ubald2 (UBA-like domain containing 2)
- Agfg1 (ArfGAP with FG repeats 1)
- Lnpk (lunapark, ER junction formation factor)
- Ccdc85b (coiled-coil domain containing 85B)
- Amfr (autocrine motility factor receptor)
- Cst6 (cystatin E/M)
- Desi1 (desumoylating isopeptidase 1)
- Gm34466 (predicted gene, 34466)
- Ryk (receptor-like tyrosine kinase)

Down-regulated or lower (9):
Gpr158, Efhd2, Cacna1c, Lrp1b, Rph3a, Robo2, Dnm3, Tnr, Ntm
